GPR153 (Homo sapiens): relations recorded in MSigDB transcription factor motif sets

GPR153 has its expression controlled by CDX2; ESRRA; FOXM1; FOXO4; MEF2A; STAT5A; STAT5B; TBP; TEF; TFCP2.